Gene set: CSFR
Species: Homo sapiens
Database: Harmonizome dataset Kinase Library Tyrosine Kinome Atlas
Set type: kinase
Association: substrate-kinase associations from high-thorughput and low-thoroughput phosphoproteomics data
Measurement: protein expression by mass spectrometry

Genes (100):
PWP2, ARHGEF15, SIPA1L1, SEC14L2, SEC14L3, EIF3I, CD300LB, UMPS, SH2D3C, CHRM2, GTF2E1, CORO1C, OPHN1, EIF1, EIF1B, ARHGEF40, PLPPR4, EML4, NAALADL2, TNRC6B, CHAF1B, SLC7A6, IL7R, GTF2F2, ARHGAP30,
NUMA1, RTN4, PPP2R5E, AHSA1, SRP14, LURAP1L, USP31, THRB, MREG, N4BP3, DLG3, SMG8, KAT2A, MCC, PTBP3, JUN, DAB1, LRBA, GATAD2B, ESYT2, MRPS27, CHD2, PM20D2, PPA2, RFTN1,
ALOX5, CLEC12B, HCST, EPHA7, TAF1B, PARD6B, KAT2B, LIX1L, TRPC6, UQCRC2, ZCCHC3, ARPC3, MAT2A, NFYA, HDAC6, CEP170B, FKBP5, NACC1, CNOT9, ROS1, ATXN1, ALS2, RALGPS2, NUP210, PSMC1,
STX16, EXPH5, KIF20A, IRS4, MND1, ABCA1, TBL3, LY9, LRRK1, CSTB, SRCIN1, CD300LF, LSM14B, NOP56, BRIX1, NIPSNAP1, ZNF512, LILRB1, CLEC1B, C1orf210, STRBP, PPP1R18, LRPPRC, RGS10, DLG2
